resistance to chemicals: decreased (tobramycin)
Saccharomyces cerevisiae S288C, Saccharomyces Genome Database phenotype annotations

Parent terms: is a resistance to chemicals: decreased

Genes whose perturbation gives this phenotype (10):
- APN1 (DNA-(apurinic or apyrimidinic site) lyase APN1): null, classical genetics, highly sensitive compared to wt cells PMID:36708127
- BUB1 (protein kinase BUB1): null, classical genetics, highly sensitive compared to wt cells PMID:36708127
- MAD2 (spindle checkpoint protein MAD2): null, classical genetics, highly sensitive compared to wt cells PMID:36708127
- MLH1 (mismatch repair ATPase MLH1): null, classical genetics, highly sensitive compared to wt cells PMID:36708127
- MRE11 (MRX complex nuclease subunit): null, classical genetics, highly sensitive compared to wt cells PMID:36708127
- OGG1 (8-oxoguanine glycosylase OGG1): null, classical genetics, highly sensitive compared to wt cells PMID:36708127
- PTH4 (Pth4p): null, classical genetics PMID:33686140
- RAD51 (recombinase RAD51): null, classical genetics, highly sensitive compared to wt cells PMID:36708127
- SGS1 (ATP-dependent DNA helicase SGS1): null, classical genetics, moderately sensitive compared to wt cells PMID:36708127
- TRM9 (tRNA (carboxymethyluridine(34)-5-O)-methyltransferase): null, classical genetics, >80% growth inhibition compared to <15% in wt cells when treated with sub-lethal concentrations PMID:36708127
